GO term: establishment of secretory granule localization
Species: Mus musculus
Database: Gene Ontology annotations
Description: The directed movement of a secretory granule to a specific location.
Identifier: GO:0032254
Synonyms: establishment of secretory granule localisation
Parent terms: is a establishment of vesicle localization; part of secretory granule localization
Aspect: biological process
Evidence codes: ISO sequence orthology

Genes annotated directly (1):
- Myo5c (myosin VC): acts upstream of or within, ISO
